naphthalene catabolic process (GO:1901170)
Homo sapiens, miEAA, GO Annotations indirect mature

microRNAs (2):
- hsa-miR-26b-5p
- hsa-miR-335-5p
